Compounds and their targets, Probes & Drugs
Organism: Homo sapiens

PD190513: SCN9A (biochemical pActivity 6.59; cellular pActivity 6.58)
PD192368: SCN9A (biochemical pActivity 6.59; cellular pActivity 6.58)
PD189633: SCN9A (biochemical pActivity 6.59; cellular pActivity 6.59)
PD192302: SCN9A (biochemical pActivity 6.5; cellular pActivity 6.5)
PD189402: SCN9A (biochemical pActivity 6.6)
PD190795: SCN9A (biochemical pActivity 6.6)
PD190796: SCN9A (biochemical pActivity 6.6)
PD190934: SCN9A (biochemical pActivity 6.6)
PD192047: SCN9A (biochemical pActivity 6.6)
PD189960: SCN9A (biochemical pActivity 6.61)
PD190468: SCN9A (biochemical pActivity 6.61; cellular pActivity 6.54)
PD189413: SCN9A (biochemical pActivity 6.62)
PD190676: SCN9A (biochemical pActivity 6.62)
PD190933: SCN9A (biochemical pActivity 6.62)
PD191309: SCN9A (biochemical pActivity 6.62)
PD191310: SCN9A (biochemical pActivity 6.62)
PD191418: SCN9A (biochemical pActivity 6.62)
PD191419: SCN9A (biochemical pActivity 6.62)
PD190509: SCN9A (biochemical pActivity 6.62; cellular pActivity 6.62)
PD191944: SCN9A (biochemical pActivity 6.62; cellular pActivity 6.62)
PD192119: SCN9A (biochemical pActivity 6.62; cellular pActivity 6.62)
PD189509: SCN9A (biochemical pActivity 6.63)
PD190109: SCN9A (biochemical pActivity 6.63; cellular pActivity 6.62)
PD190481: SCN9A (biochemical pActivity 6.63; cellular pActivity 6.62)
PD190562: SCN9A (biochemical pActivity 6.64)
PD190563: SCN9A (biochemical pActivity 6.64)
PD190674: SCN9A (biochemical pActivity 6.64)
PD190675: SCN9A (biochemical pActivity 6.64)
PD190929: SCN9A (biochemical pActivity 6.64)
PD190930: SCN9A (biochemical pActivity 6.64)
PD190932: SCN9A (biochemical pActivity 6.64)
PD191194: SCN9A (biochemical pActivity 6.64)
PD191308: SCN9A (biochemical pActivity 6.64)
PD191416: SCN9A (biochemical pActivity 6.64)
PD191417: SCN9A (biochemical pActivity 6.64)
PD190320: SCN9A (biochemical pActivity 6.64; cellular pActivity 6.64)
PD189121: SCN9A (biochemical pActivity 6.65)
PD189967: SCN9A (biochemical pActivity 6.65)
PD189427: SCN9A (biochemical pActivity 6.65; cellular pActivity 6.65)
PD190495: SCN9A (biochemical pActivity 6.65; cellular pActivity 6.65)
